Disease: fourth cranial nerve palsy
Species: Homo sapiens
Database: Rat Genome Database disease ontology annotations
Identifier: DOID:10869
Synonyms: familial congenital fourth cranial nerve palsy; familial congenital trochlear nerve palsy; fourth nerve palsies; fourth nerve palsy; fourth or trochlear nerve palsy; Strabismus from Superior Oblique Palsy
Parent terms: is a paralytic squint; is a trochlear nerve disease; is a cranial nerve palsy
Evidence codes: IAGP association of genotype and phenotype

Genes annotated directly (2):
- KMT2A (lysine methyltransferase 2A): IAGP from ClinVar
- KDM6A (lysine demethylase 6A): IAGP from ClinVar PMID:25741868
